TWIST2 (twist family bHLH transcription factor 2)
Homo sapiens, ChEA3 tissue library, upper GI

Content: genes co-expressed with the factor in samples of this tissue

Co-expressed genes (300):
ENPP7P10, ATAD2B, MVB12A, NOL8, RP11-781E19.1, RP11-757C15.4, FOS, IL17B, GPC4, GAS1, NRIP3, GCM2, MAP10, RPS18P13, RP11-477G18.1, TMEM213, NXT1P1, RPL9P31, GATAD2B, NDUFB4P1, MYL12BP2, CTD-3066C23.1, KRT8P51, TCF7L1, RPA4,
RP11-1042B17.2, METTL15, MSX2, PAMR1, VWDE, PTX3, EEF1A1P36, SLC25A39P1, PHF21A, RP11-417L14.1, YWHAZP6, DDO, ELOCP33, EFNB3, COL11A1, ZCCHC8, RPL32P26, CDH11, COL24A1, ACOX3, RPUSD2, FBXO5, KRTAP5-4, COLGALT2, TSPYL2,
RPS12, CMB9-22P13.1, PPP1R8, C14orf93, TAFA1, BARX1, GUSBP5, ZNF559-ZNF177, IER5, CBX4, AC005086.2, OSR1, HSPA1A, AC105402.3, FREM1, MAMSTR, FGF22, PROX2, SMYD3, CD248, PES1P2, FTH1P3, PTMAP8, CNTN6, MARCKS,
RP11-302I18.1, IL17RD, AC013399.3, YY2, CCN1, CYTL1, RP3-417G15.1, IGHVII-44-3, RP11-156G14.6, HYPK, DUSP19, YBEY, RPL37A, COL16A1, RPS27A, ZNF618, RP11-613F7.1, SNX7, CNGA3, ESD, SNAI2, CCR10, RPS15A, EIF3E, MCC,
MAP3K4, FRMD8P1, ATF2, ZC2HC1A, MAPK7, RP11-543P15.1, POSTN, RP11-161H23.8, CCN2, MAN1C1, TXNDC15, FAM133CP, RP11-95P9.1, HOXA5, PCDHGA1, CITED2, PSMC1P5, EPHB6, ADAMTS5, ZFHX4, COA5, PSTK, RCBTB2, ROR1, PGGT1B,
CYP27C1, MEST, SLC51B, ZNF449, RP11-112N19.2, NCMAP, INKA1, GUCY1B1, STAT4, NAALAD2, H2BW2, FHL3, RP11-349N19.2, ABCG5, CENATAC, MAGED2, SLIT2, RP11-261C10.7, COMMD10, HOXC4, ISL1, RP11-453N18.1, SRGAP2D, PGAM1P5, PRX,
IGDCC3, METTL6, EXOC1, RP11-558O12.1, TIAM2, SS18L1, CA5BP1, CMC1, PSMB4, DNLZ, CASP14, OR2A9P, SEMA4F, AC010240.2, AC016708.2, WHAMMP2, RPL23AP74, PEX39, GSTM5, TMEM81, WBP4, CD55, ELN, DOCK8-AS1, AC011043.1,
MTND4P15, RPL39, RPL10, MSANTD2, BTG1, RPL12P38, PIP4P2, AP006285.1, AP006285.2, NACA4P, MOXD1, GDF6, TNRC6C, RPS29, RP11-20O24.1, GLIPR2, COL1A1, EFNA5, PSORS1C1, CRISPLD1, RP11-457M11.6, GGACT, ARID2, ANKRD23, DNAJC25-GNG10,
CAPN6, TBC1D3I, NOVA1, CELP, KCNA4, MEIS1, NCK1, SOST, AC013429.5, CEP135, UQCRBP1, RP11-468E2.4, ARSK, RHOBTB3, SPDYE17, PGM3, CH17-164J11.1, TAF7, COL5A1, UFM1, MFAP4, DENND2A, AP000866.1, GAGE10, MDGA1,
DCAKD, EMC10, RPS20, ADAMTS3, PGBD1, RP11-159H22.1, ZNF516, NFIB, ORMDL1, POLR2E, RADIL, ADAMTS7P4, KRABD3, RP11-615I16.1, CLMP, ATP1B2, LHFPL6, ZNF90P1, RP11-848P1.9, VWA5B1, VPS54, RPS25, FRMPD3, DDX31, MAGOH,
ISLR2, RPL30, MFAP1, PTN, GPC3, PRSS35, FAN1, BMP1, AL365202.1, RCN1, RPL23AP43, TEFM, AMZ2P1, MLF1, KLF4, MRPS18C, LRRC3, ABHD1, ZNF100, ANKDD1B, SAT2, EIF3F, LEAP2, TMEM161A, RIDA,
FKBP14, NLGN1, ITGA8, CENPA, HOXB2, GPR3, ZNF568, ANKRD36BP1, LOXL1, PHF23, DIP2B, BTN2A1, AC110926.4, C9orf85, SLC14A2, LUM, FAM133B, RP11-762H8.2, RP11-79E3.1, CARM1LP, SNRNP35, UPF3AP2, CTD-2369P2.12, ATP5MG, PIGC
